Organism: Aspergillus nidulans FGSC A4
Source: Gene Ontology annotations
Aspect: molecular function
Evidence codes: IBA biological aspect of ancestor; IEA electronic annotation

Genes annotated directly (6):
- ANIA_00906 (karyopherin beta): enables, IEA
- ANIA_10440 (complex I NDUFA9 subunit family protein): enables, IBA
- horA (ubiquinone biosynthesis protein COQ11): enables, IBA
- nuf2 (kinetochore-associated Ndc80 complex subunit NUF2): enables, IBA
- spt4 (transcription elongation factor SPT4): enables, IEA
- tor (phosphatidylinositol kinase-related protein kinase torA): enables, IEA

Further genes annotated to more specific terms (114):
- AN3055
- ANIA_00140 (actin-related protein 3)
- ANIA_00184 (GMF family protein)
- ANIA_00306 (actin-related protein 2/3 complex subunit 2)
- ANIA_00673 (actin-related protein 2)
- ANIA_00814 (protein cdc20)
- ANIA_00837 (putative gelsolin repeat protein)
- ANIA_00917 (putative RNA splicing factor (Pad-1))
- ANIA_01049 (putative zinc metalloproteinase)
- ANIA_01209 (ankyrin repeat domain-containing protein)
- ANIA_01237 (recombinase RAD51)
- ANIA_01256 (Fe-S cluster-binding ribosome biosynthesis protein)
- ANIA_01306 (gelsolin family protein)
- ANIA_01366 (putative AAA family ATPase/60S ribosome export protein Rix7)
- ANIA_01711 (ribosome-binding protein NMD3)
- ANIA_01875 (putative C2H2 finger domain protein)
- ANIA_01935 (calponin homology domain protein)
- ANIA_01982 (WD40 repeat domain-containing protein)
- ANIA_02014 (signal recognition particle subunit SRP72)
- ANIA_02080 (translation termination factor GTPase eRF3)
- ANIA_02095 (putative HIT finger domain protein)
- ANIA_02212 (E2 ubiquitin-conjugating protein UBC1)
- ANIA_02278 (putative RSC complex subunit (Sth1))
- ANIA_02304 (putative UV excision repair protein (RadW))
- ANIA_02317 (cofilin)
- ANIA_02487 (actin-related protein ARP5)
- ANIA_02511 (spindle checkpoint protein MAD2)
- ANIA_02756 (protein slaB)
- ANIA_02939 (MRS7 family protein)
- ANIA_02965 (protein cdhA)
- ANIA_03090 (guanine nucleotide-binding protein subunit alpha ganA)
- ANIA_03156 (translation initiation factor eIF2 subunit alpha)
- ANIA_03223 (6-phosphofructo-1-kinase)
- ANIA_03430 (uncharacterized protein)
- ANIA_03732 (DUF2013 domain-containing protein)
- ANIA_03834 (uncharacterized protein)
- ANIA_04015 (Eukaryotic translation initiation factor eIF-5A)
- ANIA_04043 (signal recognition particle subunit SRP68)
- ANIA_04168 (SYLF and SH3 domain-containing protein)
- ANIA_04315 (putative AAA family ATPase GCN20)
- ANIA_04561 (protein phnB)
- ANIA_04571 (uncharacterized protein)
- ANIA_04605 (uncharacterized protein)
- ANIA_04706 (type II myosin)
- ANIA_04742 (translation initiation factor eIF1)
- ANIA_05007 (class II aldolase/adducin domain protein)
- ANIA_05438 (HSP70/90 family co-chaperone CNS1)
- ANIA_05526 (putative C2H2 finger domain protein)
- ANIA_05607 (proteasome activator BLM10)
- ANIA_05643 (putative SNF2 family helicase/ATPase)
- ANIA_05686 (tropomyosin tpmA)
- ANIA_05778 (WD40 repeat domain-containing protein)
- ANIA_05992 (mini-chromosome maintenance complex protein 7)
- ANIA_06266 (small subunit rRNA maturation protein TSR1)
- ANIA_06330 (elongation factor 2)
- ANIA_06341 (coronin)
- ANIA_06627 (Signal recognition particle receptor subunit alpha)
- ANIA_06651 (putative mRNA-nucleus export ATPase (Elf1))
- ANIA_07143 (putative ribosome associated DnaJ chaperone Zuotin)
- ANIA_07289 (twinfilin)
- ANIA_07350 (translation initiation factor 4B)
- ANIA_07707 (alpha-actinin, sarcomeric (f-actin cross linking protein))
- ANIA_07721 (translocon subunit SEC61)
- ANIA_07905 (NAD(P)-dependent oxidoreductase)
- ANIA_08065 (actin-related protein 2/3 complex subunit 3)
- ANIA_08461 (uncharacterized protein)
- ANIA_08496 (class II aldolase/adducin family protein)
- ANIA_08698 (actin-related protein 2/3 complex subunit 4 family protein)
- ANIA_09377 (putative allergen)
- ANIA_09437 (ubiquitin-protein ligase RKR1)
- ANIA_09463 (putative Ras GTPase activating protein)
- ANIA_10068 (E3 ubiquitin-protein ligase HEL2)
- ANIA_10170 (YchF/Obg family ATPase)
- ANIA_10205 (ribosome-recycling factor)
- ANIA_10226 (class II aldolase/adducin family protein)
- ANIA_10288 (uncharacterized protein)
- ANIA_10497 (MCM DNA helicase complex subunit MCM3)
- ANIA_10561 (small nuclear ribonucleoprotein-associated protein)
- ANIA_10722 (ubiquitin-specific protease UBP2)
- ANIA_10769 (putative DUF814 domain protein)
- ANIA_10847 (uncharacterized protein)
- ANIA_10942 (WD40 repeat domain-containing protein)
- ANIA_11102 (ubiquitin-specific protease UBP6)
- ANIA_11104 (WASP family protein)
- ANIA_11139 (uncharacterized protein)
- arp6 (actin-related protein arp6)
- aspf4 (allergen Asp F4)
- cap1
- cap2 (F-actin-capping protein subunit beta)
- cpcB (guanine nucleotide-binding protein subunit beta)
- csmB (protein csmB)
- erb1 (ribosome biogenesis protein ERB1)
- fadA
- ganB
- guf1
- hex1
- hhoA
- hir1 (putative histone transcription regulator Hir1)
- hir3 (protein hir3)
- myoA
- nop7 (mRNA-binding ribosome synthesis protein NOP7)
- nudF (dynein regulator nudF)
- pob3
- rcoA (protein rcoA)
- rpp1 (ribosomal protein P1)
- rtt106 (protein rtt106)
- sac6 (fimbrin)
- sepA
- spt16 (chromatin-remodeling protein SPT16)
- spt6 (chromatin-remodeling histone chaperone SPT6)
- sts1
- tif6
- tma22 (putative RNA binding protein Tma22)
- ytm1

GO term: protein-containing complex binding
Binding to a macromolecular complex.
Identifier: GO:0044877
Synonyms: protein complex binding
Parent terms: is a binding
Child terms with annotated genes: anaphase-promoting complex binding (5); immunoglobulin binding (3); nucleosome binding (14); G-protein beta/gamma-subunit complex binding (4); mediator complex binding (1); ribonucleoprotein complex binding (40); actin filament binding (31); proteasome binding (7); dynein complex binding (1); Arp2/3 complex binding (5); proteasome regulatory particle binding (1); MCM complex binding (2); Swi5-Sfr1 complex binding (1); nascent polypeptide-associated complex binding (1)
